Organism: Bos taurus
Source: Gene Ontology annotations
Aspect: molecular function
Evidence codes: IEA electronic annotation

Genes annotated directly (1):
- DUS1L: enables, IEA

GO term: tRNA-dihydrouridine16 synthase activity
Catalysis of the reaction: a 5,6-dihydrouracil16 in tRNA + NAD(P) = H+ + a uracil16 in tRNA + NAD(P)H.
Identifier: GO:0102262
Parent terms: is a tRNA dihydrouridine synthase activity
